Pseudorasbora parva: curated Gene Ontology annotations
Source: UniProt-GOA
Evidence codes: ISS sequence or structural similarity

cytoskeleton (cellular component, GO:0005856)
- Q71TX0 (Beta-actin): located in, ISS

dense body (cellular component, GO:0097433)
- Q71TX0: located in, ISS

focal adhesion (cellular component, GO:0005925)
- Q71TX0: located in, ISS

plasma membrane (cellular component, GO:0005886)
- Q71TX0: located in, ISS
